TC71
Homo sapiens, Harmonizome dataset DepMap CRISPR Gene Dependency

Link: https://depmap.org/portal/cell_line/ACH-000424
Set type: cell line
Association: gene-cell line associations by sensitivity of cell line to gene knockdown
Measurement: relative cell proliferation

Genes (460):
PTBP2 DDAH1 AP4B1 MAGI3 MAB21L3 TENT5C CD2 PTPN22 ENPP2 PTGFRN VANGL1 OLR1 HOOK3 MCOLN3 OR51E1 OR52E8 LRRC39 CLCA1 TSPAN2 PALMD TTLL7 OR4P4 VAV3 OR2L2 BCL2L15
DCUN1D1 LRIG2 CD58 RTCA AMPD1 SLC22A15 METTL8 NHLH2 STARD13 DEPTOR DENND2C NGF DMTF1 ZFPM2 SIKE1 LRIF1 PHTF1 COL24A1 AGL CD101 OR10A2 RWDD3 STMP1 ULK3 OR8D4
TRIM8 DNAI3 MOV10 OR8B3 CTTNBP2NL RSBN1 OR2T12 KBTBD8 TATDN1 MTSS1 LPAR1 SYCP1 RNF19A DNASE2B OR2M4 OR7C1 CASQ2 OR7E24 ARHGAP15 KBTBD2 C1orf146 OR2L3 SPAG1 RNF139 OR51D1
CAPZA1 NTNG1 AKNAD1 USP14 TSHB CEP63 ZIM2 TLR6 OR4S2 IGSF3 TM9SF3 SYT6 SLC34A2 OLFM3 ZNF654 OR8K5 TAS2R7 OR5M3 ACTR3C HIPK1 FLI1 OR1Q1 OR2T6 ETV6 GBP3
VTCN1 WNT2B C9orf153 MTF2 OR2A12 MERTK OR5T2 ANGPT1 SEC22A UPF3B TGFBR3 NUDT10 PRMT6 TYW2 OR51M1 LGSN SYBU FRG2B ATP2C1 OR5K4 PLA1A ABCA4 OR5D18 OR5F1 NCSTN
OR6Y1 OR4K13 FNDC7 WSB2 WDR47 ODF2L CTBS OR1J1 OR2V1 PPM1J GRIN2B OR52M1 BTBD8 UBL4B DIPK1A REST OR5B17 SLC71A1 HFM1 TRIM45 EEIG2 GYPE EPHX4 MAP2K6 CEP44
XKR3 OR9I1 AAR2 CNN3 TLCD4 PHGR1 ACVR1 COMMD2 GBE1 SPINK1 SLC30A7 OTUD6B BCL10 RHOC MARCHF7 OR56A1 DBT CPD OR5B3 PREX1 CNPY2 OR10AG1 RNF180 TAS2R8 SORT1
CNPY1 SLC6A17 ZNF799 VDAC2 CEP152 OR51T1 ZNF572 CFAP418 OR8G5 FER1L6 CHIA SLC16A4 F3 ZNF326 UGCG LCE3E GNG5 ATOX1 NRAS DMXL2 ABHD17B SLC10A7 ZNF587 GBP1 OR6K2
ALCAM BMP10 THAP3 GCSAM BMP8A CIMAP3 DDI2 OR5H15 C1orf52 OR5AS1 PUS7L SH3GLB1 SLC25A24 ZNF208 LRRC8C DPYD CDK5RAP1 BCL7C OR2L5 CHMP4C MYBPHL PTPRO TRIM49D1 BTBD9 ATL1
SLCO1B1 DUOX1 INPP5A ZNF502 DRAM2 KCND3 IL36R CCSER1 SYDE2 SAMD13 KRTAP22-2 LAMTOR5 FSCB LIG4 PLBD1 CRYBA1 ACOT12 CELA1 C1orf162 XCL1 GBP2 HOXD10 ARF3 LRATD2 TNFSF12
OR6B1 PCDHGA4 B4GALT5 SERP1 OR10H2 SLC44A3 DPH5 PSRC1 KCNA10 AMIGO1 OR2S2 OR8B12 CD53 SLC16A1 ST8SIA1 MBD6 WNT1 SLC35A3 OR8H3 OR10A5 AGTR2 RBIS SPAG7 MLIP ERP44
TBX15 ROGDI FURIN TMED5 DORIP1 TMEM17 TEX26 OR6C76 OR2M2 COL11A1 TRIM33 OR2A5 ST7L MT1HL1 KLHL28 CDYL SNX7 ABCC9 LRP1 DEPDC1B EXTL2 SBNO2 CEP295 OR51Q1 HSD3B2
MNT TEAD2 OR9G4 UBE2K LIG1 UBE4B MTARC2 OLFML3 SPMAP2 GZMA SLC25A1 OR4N5 TMIGD3 SULT1C2 QTRT2 OR13J1 ABHD13 TMT1A R3HDM4 NRDC ZNF564 STIM2 KRTAP10-1 MARCHF6 PIGU
TAS2R50 OR5M11 KYAT3 KIFC1 PSEN1 KIAA0825 PTPRM OR2T4 KCNV1 SPATA32 UROS ZEB2 GZMK BRDT KRT81 IGF1R REG4 B3GLCT STT3A TRAPPC2L PDE1C SLC38A11 FCRL4 CADM2 RNF216
OR52W1 TRMT13 RTL10 QTMAN CDC14A COMMD4 WDR59 CFAP276 OR1L4 SULT1E1 SURF1 SLC25A21 EMB CDIN1 TNS2 OR10H5 SLC6A4 VPS53 OLFML2B ELAPOR1 FAM169A PLPPR5 MCCC2 ARAP2 TAFA3
COMMD3 ZNF816 KCNC4 FEM1B HID1 ALX3 ATP13A1 TMEM45A CS ADAMTS20 KRTAP20-3 COMT OR2A14 RAD50 ERCC6L TAS2R10 C11orf58 TAGLN2 HAPLN1 DENND5A GDNF ROPN1 AMY2A DYNLT1 EVI5
HGD ERGIC2 CYB561D2 FMNL1 ZNF135 IRS2 TMEM182 OSBPL11 TRMT6 NAP1L1 LIG3 GBP6 HENMT1 ZNF367 ATXN7L2 WRAP53 SSTR1 PAGE2 SPRYD3 PPIH CGGBP1 SEMA4G OR10A7 FBXO25 NGLY1
TEX261 FSTL1 GOSR1 SMARCC1 WNK3 ANKRD2 TSEN15 MARCHF9 HADH EPHA3 AKAP6 OR4K1 ZNG1A PROKR2 PDS5B TCIM OR7G2 NPY1R LCMT1 TRMT61A MMP24 PRAME HOXC9 NME6 TTC38
TUBD1 DNAJC7 BMPR1A DENND2D OVGP1 XCL2 STUB1 ELAVL2 RIMS1 RNF39
